regulation of inflammatory response
Xenopus laevis, Gene Ontology annotations

Any process that modulates the frequency, rate or extent of the inflammatory response, the immediate defensive reaction (by vertebrate tissue) to infection or injury caused by chemical or physical agents.

Identifier: GO:0050727
Parent terms: is a regulation of defense response; is a regulation of response to external stimulus
Regulates: regulates inflammatory response
Child terms with annotated genes: negative regulation of inflammatory response (6); positive regulation of inflammatory response (1); regulation of inflammatory response to wounding (2)
Aspect: biological process
Evidence codes: IEA electronic annotation; ISS sequence or structural similarity

Genes annotated directly (2):
- gpsm3.S (G protein signaling modulator 3 S homeolog): acts upstream of or within, IEA
- gpsm3.L (G protein signaling modulator 3 L homeolog): acts upstream of or within, IEA

Genes annotated directly: acts upstream of or within, ISS (5):
casp1.L, brd4.L, casp1.S, setd6.L, brd4.S

Further genes annotated to more specific terms (7):
extl3.L, extl3.S, fxr1.L, fxr1.S, macir.L, metrnl.L, ttc1.S
